Cakut
Homo sapiens, DisGeNET, curated associations

UMLS: C1968949
Class: Disease or Syndrome

Associated genes (13):
- LIFR (LIF receptor subunit alpha): score 0.61; GENOMICS_ENGLAND; 1 papers
- CHD1L (chromodomain helicase DNA binding protein 1 like): score 0.51; CLINGEN, GENOMICS_ENGLAND; 2 papers
- BMP4 (bone morphogenetic protein 4): score 0.34; GENOMICS_ENGLAND; 1 papers
- TBX6 (T-box transcription factor 6): score 0.32; CTD; 1 papers
- CHRNA3 (cholinergic receptor nicotinic alpha 3 subunit): score 0.31; GENOMICS_ENGLAND; 1 papers
- PBX1 (PBX homeobox 1): score 0.31; GENOMICS_ENGLAND; 2 papers
- TRAP1 (TNF receptor associated protein 1): score 0.31; GENOMICS_ENGLAND; 1 papers
- TBC1D1 (TBC1 domain family member 1): score 0.31; GENOMICS_ENGLAND; 1 papers
- SRGAP1 (SLIT-ROBO Rho GTPase activating protein 1): score 0.31; GENOMICS_ENGLAND; 1 papers
- BMP7 (bone morphogenetic protein 7): score 0.30; GENOMICS_ENGLAND; 1 papers
- SIX2 (SIX homeobox 2): score 0.30; GENOMICS_ENGLAND; 1 papers
- VPS33B (VPS33B late endosome and lysosome associated): score 0.30; GENOMICS_ENGLAND; 1 papers
- ZNG1A (Zn regulated GTPase metalloprotein activator 1A): score 0.30; GENOMICS_ENGLAND; 1 papers
